# BLOC-3 complex

Organism: Drosophila melanogaster
Source: Gene Ontology annotations
Aspect: cellular component
Evidence codes: IBA biological aspect of ancestor; IDA direct assay; ISS sequence or structural similarity; NAS non-traceable author statement

A protein complex required for the biogenesis of specialized organelles of the endosomal-lysosomal system, such as melanosomes and platelet dense granules. The human complex contains the Hps1 and Hps4 proteins.

Genes annotated directly (2):
- HPS1 (Hermansky-Pudlak Syndrome 1): part of, NAS PMID:17156100; IDA PMID:19684574; IBA; ISS PMID:17156100
- HPS4 (Hermansky-Pudlak Syndrome 4): part of, NAS PMID:17156100; IDA PMID:19684574; IBA; ISS PMID:17156100

Identifier: GO:0031085
Parent terms: is a BLOC complex
